Cell type: Tam, m1-proliferating, NA
Species: Mus musculus
Database: singleCellBase
Subtypes: Stem CD8+ T
Papers: Obesity Shapes Metabolism in the Tumor Microenvironment to Suppress Anti-Tumor Immunity
Tissue: NA

Markers, PMID 33301708 (12):
Mki67, Top2a, C1qc, Slamf6, Stmm1, Hmyb2, Cd3g, Cd8a, Itgam, Ccl2, Adgre1, Cx3cr1
